GO term: arachidonate binding
Species: Gallus gallus
Database: Gene Ontology annotations
Description: Binding to arachidonic acid, a straight chain fatty acid with 20 carbon atoms and four double bonds per molecule. Arachidonic acid is the all-Z-(5,8,11,14)-isomer.
Identifier: GO:0050544
Synonyms: arachidonic acid binding
Parent terms: is a icosanoid binding; is a icosatetraenoic acid binding
Aspect: molecular function
Evidence codes: IDA direct assay; ISS sequence or structural similarity

Genes annotated directly (2):
- TMEM175 (transmembrane protein 175): enables, ISS
- EXFABP (extracellular fatty acid-binding protein): enables, IDA PMID:12479589; IDA PMID:8702740
